Organism: Mus musculus
Source: Enrichr library miRTarBase 2017
Set type: experimentally supported targets of a microRNA
Resource: http://mirtarbase.mbc.nctu.edu.tw/

Genes (10):
Agl Arl4a Brat1 Clk4 Itsn1 Map2k7 Pld5 Rhod Smg1 Xkr8

Gene list: mmu-miR-1224-5p
